D(-)-tartrate dehydratase activity
Escherichia coli K-12, Gene Ontology annotations

Catalysis of the reaction: D-tartrate = H2O + oxaloacetate.

Identifier: GO:0047808
Parent terms: is a hydro-lyase activity
Aspect: molecular function
Evidence codes: IDA direct assay; IEA electronic annotation; IMP mutant phenotype

Genes annotated directly (1):
- fumB (fumarase B): enables, IMP PMID:17643228; IDA PMID:23405168; IEA
